Organism: Mus musculus
Source: miEAA, miRTarBase mature

microRNAs (2):
mmu-miR-223-3p, mmu-miR-466l-3p

microRNA set: Jmjd1c
